Relations of Homo sapiens RAB5C in curated interaction databases, through Pathway Commons

RAB5C interacts with ABCC1 (BioGRID) [PMID 34079125]; ABCD3 (BioGRID) [PMID 34079125]; ABT1 (IntAct/BioGRID) [PMID 26496610]; ACBD3 (BioGRID) [PMID 34079125]; ACBD5 (IntAct/BioGRID) [PMID 26496610]; ACE2 (BioGRID) [PMID 34709727, 36584595]; ACSL3 (BioGRID) [PMID 34079125]; ACTB (IntAct/BioGRID) [PMID 26496610]; ADCY9 (BioGRID) [PMID 34079125]; ADD3 (BioGRID) [PMID 34079125]; ADIPOR2 (BioGRID) [PMID 35993436]; AGPAT1 (BioGRID) [PMID 34079125]; AGR2 (BioGRID) [PMID 30575818, 31436131]; AKAP1 (BioGRID) [PMID 34079125]; ALCAM (BioGRID) [PMID 34079125]; ALDH3A2 (BioGRID) [PMID 34079125]; ALS2CL (IntAct/BioGRID) [PMID 32296183]; ANKRD17 (BioGRID) [PMID 33961781]; ANKRD55 (BioGRID) [PMID 31620119]; ANLN (BioGRID) [PMID 31586073]; ANO6 (BioGRID) [PMID 34079125]; ANO7 (BioGRID) [PMID 32176628]; APBB1 (BioGRID) [PMID 34079125]; APOL2 (BioGRID) [PMID 34079125]; APP (BioGRID) [PMID 21832049].
RAB5C interacts with APPL1 (IntAct) [PMID 25266290]; APPL2 (IntAct/BioGRID) [PMID 25416956, 31515488, 32296183, 34079125]; ARF1 (BioGRID) [PMID 26344197, 34079125]; ARF6 (BioGRID) [PMID 34079125]; ARFGEF3 (BioGRID) [PMID 34079125]; ARFIP1 (BioGRID) [PMID 34079125]; ARHGAP1 (BioGRID) [PMID 34079125]; ARL13B (BioGRID) [PMID 34079125]; ARL6IP1 (BioGRID) [PMID 35271311]; ARL6IP5 (BioGRID) [PMID 34079125]; ARL6IP6 (BioGRID) [PMID 35271311]; ARL8A (BioGRID) [PMID 26344197]; ARMC10 (BioGRID) [PMID 34079125]; ARRB2 (IntAct/BioGRID) [PMID 17353931]; ATG2A (BioGRID) [PMID 34079125]; ATG2B (BioGRID) [PMID 34079125]; ATL3 (IntAct/BioGRID) [PMID 26496610]; ATP13A1 (BioGRID) [PMID 34079125]; ATP13A3 (BioGRID) [PMID 34079125]; ATP1A1 (BioGRID) [PMID 34079125]; ATP2B1 (BioGRID) [PMID 34079125]; ATP2C1 (IntAct/BioGRID) [PMID 26496610]; ATP4A (BioGRID) [PMID 17255364]; ATP6AP2 (BioGRID) [PMID 34079125]; ATP6V0A1 (IntAct/BioGRID) [PMID 26496610].
RAB5C interacts with ATP6V0D1 (IntAct/BioGRID) [PMID 26496610]; ATP6V1A (IntAct/BioGRID) [PMID 26496610]; ATP6V1B2 (IntAct/BioGRID) [PMID 26496610]; ATP7A (BioGRID) [PMID 34079125]; AUP1 (BioGRID) [PMID 34079125]; BAP1 (BioGRID) [PMID 35446349]; BASP1 (BioGRID) [PMID 34079125]; BBX (IntAct/BioGRID) [PMID 26496610]; BCAP31 (BioGRID) [PMID 31588230]; BET1 (IntAct/BioGRID) [PMID 29568061, 34079125]; BICRAL (IntAct/BioGRID) [PMID 26496610]; BLOC1S6 (BioGRID) [PMID 34079125]; BLTP3B (BioGRID) [PMID 34079125]; BRAF (BioGRID) [PMID 34079125]; BRCA1 (BioGRID) [PMID 34591612]; BSG (BioGRID) [PMID 34079125, 34709727]; C2CD5 (IntAct/BioGRID) [PMID 26496610]; C6orf47 (BioGRID) [PMID 34079125]; CALCOCO2 (BioGRID) [PMID 33545068]; CAMLG (BioGRID) [PMID 34079125]; CANX (BioGRID) [PMID 34079125, 35271311]; CAV1 (IntAct/BioGRID) [PMID 26496610, 34079125]; CAVIN1 (IntAct/BioGRID) [PMID 26496610]; CAVIN3 (IntAct/BioGRID) [PMID 26496610]; CCDC47 (BioGRID) [PMID 34079125].
RAB5C interacts with CCDC8 (BioGRID) [PMID 24711643, 34079125]; CCNF (BioGRID) [PMID 33729478, 36114006]; CD177 (IntAct) [PMID 21193407]; CD247 (IntAct) [PMID 24502978]; CD99 (BioGRID) [PMID 34079125]; CDC34 (BioGRID) [PMID 29564676]; CDC42 (BioGRID) [PMID 31871319]; CDC42EP1 (BioGRID) [PMID 34079125]; CDC73 (BioGRID) [PMID 27462432]; CDCA3 (BioGRID) [PMID 34079125]; CDIPT (BioGRID) [PMID 34079125]; CDK2 (IntAct/BioGRID) [PMID 21319273, 30300385]; CDK5RAP2 (BioGRID) [PMID 29162697]; CDKAL1 (BioGRID) [PMID 34079125]; CEMIP2 (BioGRID) [PMID 34079125]; CERS1 (BioGRID) [PMID 34079125]; CFTR (IntAct/BioGRID) [PMID 26618866, 36012204]; CGAS (BioGRID) [PMID 30471916]; CHCHD3 (IntAct/BioGRID) [PMID 26496610]; CHM (IntAct/BioGRID) [PMID 28514442, 33961781, 35271311]; CHML (IntAct/BioGRID) [PMID 28514442, 33961781, 34079125]; CHMP1A (IntAct/BioGRID) [PMID 26496610]; CHMP2A (IntAct/BioGRID) [PMID 26496610]; CHMP2B (IntAct/BioGRID) [PMID 26496610]; CHMP4B (IntAct/BioGRID) [PMID 26496610].
RAB5C interacts with CHMP4C (BioGRID) [PMID 31586073]; CHMP7 (BioGRID) [PMID 34079125]; CISD2 (BioGRID) [PMID 34079125]; CKAP4 (IntAct/BioGRID) [PMID 26496610, 34079125]; CLCC1 (BioGRID) [PMID 34079125]; CLCN7 (IntAct/BioGRID) [PMID 26496610, 34079125]; CLEC16A (BioGRID) [PMID 36538041]; CLINT1 (IntAct/BioGRID) [PMID 26496610]; COLEC12 (BioGRID) [PMID 34079125]; COPS2 (IntAct/BioGRID) [PMID 26496610]; COQ8A (IntAct/BioGRID) [PMID 32707033]; COX5B (IntAct/BioGRID) [PMID 26496610]; COX6B1 (IntAct/BioGRID) [PMID 26496610]; CPD (BioGRID) [PMID 34079125]; CSNK1G3 (BioGRID) [PMID 34079125]; CTBP1 (IntAct) [PMID 31041561]; CTCF (BioGRID) [PMID 30459231]; CTNND1 (BioGRID) [PMID 34079125]; CUL7 (BioGRID) [PMID 24711643]; CXADR (BioGRID) [PMID 34079125]; CYB5B (BioGRID) [PMID 34079125]; CYB5R3 (BioGRID) [PMID 31536960, 34079125]; DDOST (BioGRID) [PMID 35271311]; DDRGK1 (BioGRID) [PMID 34079125]; DENND6A (BioGRID) [PMID 34079125].
RAB5C interacts with DEPDC1B (BioGRID) [PMID 34079125]; DHCR7 (BioGRID) [PMID 34079125]; DHRS7 (BioGRID) [PMID 34079125]; DLD (IntAct/BioGRID) [PMID 29128334]; DLG1 (BioGRID) [PMID 34079125]; DLST (IntAct/BioGRID) [PMID 29128334]; DNAJB1 (BioGRID) [PMID 35271311]; DNAJC1 (BioGRID) [PMID 34079125]; DOLPP1 (BioGRID) [PMID 34079125]; DSG2 (BioGRID) [PMID 34079125]; DSTYK (IntAct/BioGRID) [PMID 17353931]; DUSP22 (BioGRID) [PMID 27432908]; DUSP6 (BioGRID) [PMID 28675297]; DUSP8 (BioGRID) [PMID 27432908]; DUSP9 (BioGRID) [PMID 27432908, 28675297]; ECE1 (BioGRID) [PMID 34079125]; ECT2 (BioGRID) [PMID 31586073]; EEA1 (IntAct/BioGRID/HPRD) [PMID 12493736, 25114243, 25266290, 34079125]; EFNB1 (BioGRID) [PMID 34079125]; EFNB2 (BioGRID) [PMID 34079125]; EFTUD2 (BioGRID) [PMID 28515276]; EI24 (BioGRID) [PMID 34079125]; ELOVL2 (BioGRID) [PMID 34079125]; EMD (BioGRID) [PMID 34079125]; EPB41 (IntAct) [PMID 17353931].
RAB5C interacts with EPB41L5 (BioGRID) [PMID 34079125]; EPHA2 (BioGRID) [PMID 34079125]; ERBB2 (IntAct/BioGRID) [PMID 31980649]; ESR1 (IntAct/BioGRID) [PMID 31527615]; ESR2 (BioGRID) [PMID 29509190]; ESYT1 (BioGRID) [PMID 34079125]; ESYT2 (BioGRID) [PMID 34079125]; ETFA (BioGRID) [PMID 26344197]; EXD2 (BioGRID) [PMID 34079125]; EZH2 (BioGRID) [PMID 36517590]; FADS2 (BioGRID) [PMID 34079125]; FAF2 (IntAct/BioGRID) [PMID 26496610, 34079125]; FAM114A2 (BioGRID) [PMID 34079125]; FAM131B (BioGRID) [PMID 34079125]; FAM135A (BioGRID) [PMID 34079125]; FAM83B (BioGRID) [PMID 34079125]; FAM91A1 (BioGRID) [PMID 34079125]; FERMT2 (BioGRID) [PMID 34079125]; FHIP1A (BioGRID) [PMID 34079125]; FKBP8 (BioGRID) [PMID 34079125]; FLCN (BioGRID) [PMID 28656962]; FLOT1 (IntAct/BioGRID) [PMID 22939629, 26496610]; FLOT2 (IntAct/BioGRID) [PMID 26496610, 34079125]; FLVCR1 (BioGRID) [PMID 34079125]; FN1 (IntAct/BioGRID) [PMID 19738201].
RAB5C interacts with FURIN (BioGRID) [PMID 34709727]; GADD45GIP1 (IntAct/BioGRID) [PMID 26496610]; GCA (IntAct/BioGRID) [PMID 26496610]; GCC2 (BioGRID) [PMID 34079125]; GDI1 (IntAct/BioGRID) [PMID 26496610, 28514442, 33961781, 35271311]; GDI2 (IntAct/BioGRID) [PMID 28514442, 33961781, 34079125, 35271311]; GINM1 (BioGRID) [PMID 34079125]; GJA1 (BioGRID) [PMID 34079125]; GLP1R (BioGRID) [PMID 25044020]; GNAT3 (IntAct/BioGRID) [PMID 28514442, 33961781]; GOLGA3 (BioGRID) [PMID 34079125]; GOLGA5 (BioGRID) [PMID 34079125]; GOLGB1 (BioGRID) [PMID 34079125]; GOLT1B (IntAct/BioGRID) [PMID 26496610]; GOPC (BioGRID) [PMID 34079125]; GORASP2 (BioGRID) [PMID 34079125]; GOSR1 (IntAct/BioGRID) [PMID 26496610, 34079125]; GPAT3 (BioGRID) [PMID 34079125]; GPAT4 (BioGRID) [PMID 34079125]; GPR89A (BioGRID) [PMID 34079125]; GPR89B (BioGRID) [PMID 34079125]; GPRC5A (IntAct/BioGRID) [PMID 26496610]; H3-3A (IntAct/BioGRID) [PMID 26496610]; H3-3B (IntAct/BioGRID) [PMID 26496610]; HAPSTR1 (BioGRID) [PMID 33660365].
RAB5C interacts with HAUS5 (IntAct/BioGRID) [PMID 26496610]; HK1 (BioGRID) [PMID 34079125]; HLA-A (BioGRID) [PMID 34079125]; HLA-B (IntAct) [PMID 17353931]; HLA-C (BioGRID) [PMID 34079125]; HM13 (BioGRID) [PMID 34079125]; HMOX2 (BioGRID) [PMID 34079125]; HNRNPH1 (BioGRID) [PMID 22939629]; HRAS (BioGRID) [PMID 30655611]; HSD17B12 (BioGRID) [PMID 34079125]; HTRA4 (IntAct/BioGRID) [PMID 31470122]; IGF2R (IntAct/BioGRID) [PMID 26496610, 34079125]; IGSF3 (BioGRID) [PMID 34079125]; IKBKE (IntAct) [PMID 17353931]; IMMT (IntAct/BioGRID) [PMID 26496610]; IMPACT (IntAct/BioGRID) [PMID 26496610]; INCA1 (IntAct/BioGRID) [PMID 21750715]; INPP5F (BioGRID) [PMID 34079125]; IRS4 (BioGRID) [PMID 34079125]; IST1 (IntAct/BioGRID) [PMID 26496610]; ITGA4 (BioGRID) [PMID 22623428]; ITGA6 (BioGRID) [PMID 34079125]; ITGB1 (BioGRID) [PMID 34079125]; ITPR3 (BioGRID) [PMID 34079125]; JAG2 (BioGRID) [PMID 34079125].
RAB5C interacts with JAGN1 (BioGRID) [PMID 34079125]; JAM3 (BioGRID) [PMID 34079125]; JPH1 (BioGRID) [PMID 34079125]; KDM2A (IntAct/BioGRID) [PMID 26496610]; KIAA0319L (BioGRID) [PMID 34079125]; KIAA1549 (BioGRID) [PMID 34079125]; KIDINS220 (IntAct/BioGRID) [PMID 26496610]; KIRREL1 (BioGRID) [PMID 34079125]; KTN1 (BioGRID) [PMID 34079125]; LAMTOR1 (BioGRID) [PMID 34079125]; LAMTOR3 (BioGRID) [PMID 22939629]; LBR (BioGRID) [PMID 34079125]; LDAF1 (BioGRID) [PMID 34079125]; LDHA (BioGRID) [PMID 26344197]; LDHAL6A (BioGRID) [PMID 26344197]; LDHAL6B (BioGRID) [PMID 26344197]; LDHB (BioGRID) [PMID 26344197]; LEMD3 (BioGRID) [PMID 34079125]; LETMD1 (IntAct/BioGRID) [PMID 26496610]; LGALS1 (BioGRID) [PMID 26344197]; LIMA1 (IntAct/BioGRID) [PMID 26496610]; LLGL1 (BioGRID) [PMID 34079125]; LMAN1 (BioGRID) [PMID 34079125]; LMF2 (BioGRID) [PMID 34079125]; LMNB1 (BioGRID) [PMID 34079125].
RAB5C interacts with LNPEP (BioGRID) [PMID 34079125]; LRP2 (BioGRID) [PMID 34079125]; LRP8 (BioGRID) [PMID 34079125]; LRR1 (IntAct/BioGRID) [PMID 26496610]; LRRC59 (BioGRID) [PMID 34079125]; LRRK2 (IntAct) [PMID 31046837]; LSR (BioGRID) [PMID 34079125]; LYN (BioGRID) [PMID 34079125]; MACO1 (BioGRID) [PMID 34079125]; MAP1LC3B (BioGRID) [PMID 33545068]; MAP2K1 (IntAct/BioGRID) [PMID 31980649]; MAP2K7 (IntAct/BioGRID) [PMID 32707033]; MAPT (IntAct) [PMID 26269332, 35063084]; MARCHF8 (BioGRID) [PMID 32614325]; MARCKSL1 (BioGRID) [PMID 34079125]; MARK2 (BioGRID) [PMID 34079125]; MARVELD2 (BioGRID) [PMID 34079125]; MAVS (BioGRID) [PMID 34079125]; MBOAT7 (BioGRID) [PMID 34079125]; MCAM (BioGRID) [PMID 34079125]; MGST1 (BioGRID) [PMID 31536960]; MITD1 (IntAct/BioGRID) [PMID 26496610]; MMGT1 (BioGRID) [PMID 34079125]; MOV10 (BioGRID) [PMID 22658674]; MRPL55 (IntAct/BioGRID) [PMID 26496610].
RAB5C interacts with MRPS14 (IntAct/BioGRID) [PMID 26496610]; MTRFR (BioGRID) [PMID 32877691]; MUC13 (IntAct/BioGRID) [PMID 26496610]; MYC (BioGRID) [PMID 36424410]; MYCN (BioGRID) [PMID 19997598]; MYOF (IntAct/BioGRID) [PMID 26496610]; NBR1 (BioGRID) [PMID 33545068]; NCAPD3 (IntAct) [PMID 29028794]; NCBP2 (IntAct) [PMID 26382858]; NCBP3 (IntAct) [PMID 26382858]; NDC1 (BioGRID) [PMID 34079125]; NDUFA7 (IntAct/BioGRID) [PMID 26496610]; NDUFB11 (IntAct/BioGRID) [PMID 26496610]; NDUFB7 (IntAct/BioGRID) [PMID 26496610]; NDUFS1 (IntAct/BioGRID) [PMID 26496610]; NDUFS5 (IntAct/BioGRID) [PMID 26496610]; NECTIN2 (BioGRID) [PMID 34079125]; NOS1AP (IntAct/BioGRID) [PMID 26496610]; NOTCH1 (BioGRID) [PMID 34079125]; NOTCH2 (BioGRID) [PMID 34079125]; NPC1 (BioGRID) [PMID 33144569]; NR2C2 (BioGRID) [PMID 30463901]; NRP1 (BioGRID) [PMID 34709727]; NSDHL (BioGRID) [PMID 34079125]; NTRK1 (BioGRID) [PMID 25921289].
RAB5C interacts with NUMB (BioGRID) [PMID 34079125]; NXF1 (BioGRID) [PMID 22658674]; OCIAD1 (IntAct/BioGRID) [PMID 26496610, 34079125]; OCLN (BioGRID) [PMID 34079125]; OCRL (IntAct/BioGRID) [PMID 25107275, 34079125]; OSBPL11 (BioGRID) [PMID 34079125]; OSBPL8 (BioGRID) [PMID 34079125]; OSBPL9 (BioGRID) [PMID 34079125]; OSGEP (IntAct/BioGRID) [PMID 17353931]; OST4 (BioGRID) [PMID 35271311]; PDHA1 (IntAct/BioGRID) [PMID 29128334]; PDZD8 (BioGRID) [PMID 34079125]; PEX11B (BioGRID) [PMID 34079125]; PGRMC1 (BioGRID) [PMID 34079125]; PGRMC2 (BioGRID) [PMID 34079125]; PHB1 (IntAct/BioGRID) [PMID 26496610]; PHB2 (IntAct/BioGRID) [PMID 26496610]; PIEZO1 (IntAct/BioGRID) [PMID 26496610]; PINK1 (BioGRID) [PMID 31300519]; PKMYT1 (BioGRID) [PMID 34079125]; PLD1 (BioGRID) [PMID 34079125]; PLD6 (BioGRID) [PMID 35007762]; PLEKHA4 (BioGRID) [PMID 31091453]; PLPP3 (BioGRID) [PMID 34079125]; PLXNB2 (BioGRID) [PMID 34079125].
RAB5C interacts with PMAIP1 (BioGRID) [PMID 32913203]; POLR2C (BioGRID) [PMID 34079125]; PPFIBP1 (BioGRID) [PMID 34079125]; PPIA (IntAct/BioGRID) [PMID 26496610]; PPM1H (IntAct) [PMID 31663853]; PRAF2 (BioGRID) [PMID 34079125]; PREB (BioGRID) [PMID 34079125]; PRKN (BioGRID) [PMID 35256949]; PRRT4 (BioGRID) [PMID 34079125]; PSMC2 (BioGRID) [PMID 26344197]; PTPN1 (BioGRID) [PMID 27432908, 34079125]; PTPRF (BioGRID) [PMID 34079125]; RAB10 (BioGRID) [PMID 26344197]; RAB11A (IntAct/BioGRID) [PMID 26344197, 29568061, 34079125]; RAB11B (BioGRID) [PMID 26344197]; RAB14 (BioGRID) [PMID 34079125]; RAB1A (BioGRID) [PMID 26344197, 34079125]; RAB1B (BioGRID) [PMID 26344197, 34079125]; RAB22A (IntAct/BioGRID) [PMID 25114243, 34079125]; RAB23 (BioGRID) [PMID 34079125]; RAB2A (BioGRID) [PMID 26344197]; RAB3B (BioGRID) [PMID 34079125]; RAB3GAP1 (BioGRID) [PMID 34079125]; RAB3GAP2 (BioGRID) [PMID 34079125]; RAB43 (IntAct/BioGRID) [PMID 26496610].
RAB5C interacts with RAB5A (IntAct/BioGRID) [PMID 17353931, 26496610, 28514442, 33961781, 34079125]; RAB5B (IntAct/BioGRID) [PMID 26496610]; RAB6A (BioGRID) [PMID 34079125]; RAB7A (BioGRID) [PMID 26344197, 34079125]; RAB8A (BioGRID) [PMID 26344197]; RAB8B (BioGRID) [PMID 26344197, 34079125]; RABAC1 (BioGRID/HPRD) [PMID 10329441, 34079125]; RABEP1 (IntAct) [PMID 25114243]; RABGEF1 (BioGRID) [PMID 34079125]; RABGGTA (BioGRID) [PMID 33961781, 34079125]; RABL3 (BioGRID) [PMID 34079125]; RAC1 (BioGRID) [PMID 31871319]; RAC2 (BioGRID) [PMID 31871319]; RAD51 (IntAct/BioGRID) [PMID 26496610]; RAF1 (BioGRID) [PMID 36244648]; RAP1A (BioGRID) [PMID 26344197]; RAP1B (BioGRID) [PMID 26344197]; RASSF8 (IntAct/BioGRID) [PMID 26496610]; RBM11 (BioGRID) [PMID 34079125]; RBSN (BIND/IntAct/BioGRID) [PMID 12493736, 16034420, 25114243, 34079125]; RECQL4 (BioGRID) [PMID 29229926]; RELL1 (BioGRID) [PMID 34079125]; RER1 (BioGRID) [PMID 34079125]; RETREG1 (BioGRID) [PMID 34079125]; RFT1 (BioGRID) [PMID 34079125].
RAB5C interacts with RHBDD2 (BioGRID) [PMID 34079125]; RHOA (BioGRID) [PMID 31871319]; RHOB (BioGRID) [PMID 31871319]; RHOF (BioGRID) [PMID 31871319]; RHOH (BioGRID) [PMID 31871319]; RHOJ (BioGRID) [PMID 31871319]; RIN2 (HPRD) [PMID 12972505]; RIN3 (IntAct/BioGRID/HPRD) [PMID 12972505, 32552912]; RMDN3 (IntAct/BioGRID) [PMID 26496610]; RNF4 (BioGRID) [PMID 29180619]; RPA1 (BioGRID) [PMID 24332808]; RPA2 (BioGRID) [PMID 24332808]; RPA3 (BioGRID) [PMID 24332808]; RPN1 (BioGRID) [PMID 26344197, 34079125, 35271311]; RPS27A (BioGRID) [PMID 34079125]; RUFY1 (BioGRID) [PMID 34079125]; RYBP (IntAct) [PMID 34316702]; SCAMP1 (BioGRID) [PMID 34079125, 35271311]; SCAMP2 (BioGRID) [PMID 34079125, 35271311]; SCAMP3 (BioGRID) [PMID 34079125]; SCARA3 (BioGRID) [PMID 34079125]; SCARB1 (BioGRID) [PMID 34079125]; SCD5 (BioGRID) [PMID 34079125]; SCFD1 (IntAct/BioGRID) [PMID 26496610]; SEC22B (BioGRID) [PMID 34079125].
RAB5C interacts with SEC23IP (BioGRID) [PMID 34079125]; SEC61B (BioGRID) [PMID 35271311]; SEMA4C (BioGRID) [PMID 34079125]; SEPTIN7 (BioGRID) [PMID 34079125]; SFT2D2 (BioGRID) [PMID 34079125]; SFT2D3 (BioGRID) [PMID 34079125]; SGSM3 (BioGRID) [PMID 16923123, 26496610]; SHISA2 (BioGRID) [PMID 34079125]; SLC12A2 (BioGRID) [PMID 34079125]; SLC12A4 (BioGRID) [PMID 34079125]; SLC12A6 (BioGRID) [PMID 34079125]; SLC12A7 (BioGRID) [PMID 34079125]; SLC16A1 (BioGRID) [PMID 34079125]; SLC19A1 (BioGRID) [PMID 34079125]; SLC1A5 (BioGRID) [PMID 34079125]; SLC20A2 (BioGRID) [PMID 34079125]; SLC26A2 (BioGRID) [PMID 34079125]; SLC29A1 (BioGRID) [PMID 34079125]; SLC2A1 (BioGRID) [PMID 34079125]; SLC30A1 (BioGRID) [PMID 34079125]; SLC30A5 (BioGRID) [PMID 34079125]; SLC30A6 (BioGRID) [PMID 34079125]; SLC30A9 (BioGRID) [PMID 34079125]; SLC33A1 (BioGRID) [PMID 34079125]; SLC35E1 (IntAct/BioGRID) [PMID 26496610].
RAB5C interacts with SLC38A1 (BioGRID) [PMID 34079125]; SLC38A2 (BioGRID) [PMID 34079125]; SLC38A5 (IntAct/BioGRID) [PMID 26496610]; SLC38A9 (BioGRID) [PMID 34079125]; SLC39A10 (BioGRID) [PMID 34079125]; SLC39A14 (BioGRID) [PMID 34079125]; SLC39A6 (BioGRID) [PMID 34079125]; SLC39A7 (BioGRID) [PMID 34079125]; SLC3A2 (BioGRID) [PMID 34079125]; SLC4A2 (BioGRID) [PMID 34079125]; SLC4A7 (BioGRID) [PMID 34079125]; SLC6A15 (BioGRID) [PMID 34079125]; SLC6A6 (BioGRID) [PMID 34079125]; SLC6A8 (BioGRID) [PMID 34079125]; SLC7A1 (BioGRID) [PMID 34079125]; SLC7A2 (BioGRID) [PMID 34079125]; SLC7A5 (BioGRID) [PMID 34079125]; SLCO4A1 (BioGRID) [PMID 34079125]; SMARCA4 (BioGRID) [PMID 26496610]; SMARCC1 (IntAct/BioGRID) [PMID 26496610]; SMCR8 (BioGRID) [PMID 34079125]; SMIM12 (BioGRID) [PMID 34079125]; SMPD4 (BioGRID) [PMID 34079125]; SNAP23 (BioGRID) [PMID 34079125]; SNAP29 (BioGRID) [PMID 34079125].
RAB5C interacts with SNAP47 (BioGRID) [PMID 34079125]; SNX19 (BioGRID) [PMID 34079125]; SNX2 (BioGRID) [PMID 34079125]; SNX3 (BioGRID) [PMID 34079125]; SNX6 (BioGRID) [PMID 34079125]; SOAT1 (IntAct/BioGRID) [PMID 26496610, 34079125]; SPCS2 (BioGRID) [PMID 34079125]; SPRTN (BioGRID) [PMID 33567341]; SPRY1 (BioGRID) [PMID 34079125]; SPRY4 (BioGRID) [PMID 34079125]; SPTBN1 (BioGRID) [PMID 34079125]; SPTBN2 (BioGRID) [PMID 34079125]; SQSTM1 (BioGRID) [PMID 33545068]; SREK1 (BioGRID) [PMID 34133714]; SRPRA (BioGRID) [PMID 34079125]; SS18 (IntAct/BioGRID) [PMID 26496610]; SSR1 (BioGRID) [PMID 34079125]; SSX2 (BioGRID) [PMID 26496610]; SSX2B (BioGRID) [PMID 26496610]; STAU1 (BioGRID) [PMID 23125841]; STBD1 (BioGRID) [PMID 34079125]; STEAP3 (BioGRID) [PMID 34079125]; STIM1 (BioGRID) [PMID 34079125]; STIP1 (BioGRID) [PMID 33239621]; STOML2 (IntAct/BioGRID) [PMID 26496610].
RAB5C interacts with STT3B (BioGRID) [PMID 34079125]; STX10 (BioGRID) [PMID 34079125]; STX12 (BioGRID) [PMID 34079125, 35271311]; STX5 (BioGRID) [PMID 34079125]; STX6 (BioGRID) [PMID 34079125]; STX7 (IntAct/BioGRID) [PMID 26496610, 34079125, 35271311]; STX8 (BioGRID) [PMID 34079125]; SUGP1 (IntAct/BioGRID) [PMID 26496610]; SUN1 (BioGRID) [PMID 34079125]; SUN2 (IntAct/BioGRID) [PMID 17353931, 26496610, 28514442, 33961781]; SURF4 (BioGRID) [PMID 34079125]; TACC1 (BioGRID) [PMID 34079125]; TAX1BP1 (BioGRID) [PMID 33545068]; TBC1D15 (BioGRID) [PMID 16923123]; TBC1D17 (BioGRID) [PMID 16923123]; TEX264 (BioGRID) [PMID 34079125]; TFRC (IntAct/BioGRID) [PMID 26496610, 34079125]; TGFBRAP1 (IntAct) [PMID 25266290]; TGOLN2 (BioGRID) [PMID 35696571]; TIPARP (BioGRID) [PMID 35439318]; TMCO1 (BioGRID) [PMID 34079125]; TMED10 (IntAct/BioGRID) [PMID 26496610, 35271311]; TMEM109 (BioGRID) [PMID 34079125]; TMEM165 (BioGRID) [PMID 34079125]; TMEM192 (BioGRID) [PMID 33545068].
RAB5C interacts with TMEM199 (BioGRID) [PMID 34079125]; TMEM209 (BioGRID) [PMID 34079125]; TMEM230 (BioGRID) [PMID 34079125]; TMEM87A (BioGRID) [PMID 34079125]; TMEM9 (BioGRID) [PMID 34079125]; TMF1 (BioGRID) [PMID 34079125]; TMPO (BioGRID) [PMID 34079125]; TMX1 (BioGRID) [PMID 34079125]; TOLLIP (BioGRID) [PMID 33545068]; TOMM22 (BioGRID) [PMID 34079125]; TOR1AIP1 (BioGRID) [PMID 34079125]; TOR1AIP2 (BioGRID) [PMID 34079125]; TPD52 (BioGRID) [PMID 34079125]; TPD52L2 (BioGRID) [PMID 34079125]; TRAF6 (IntAct) [PMID 17353931]; TRIM67 (BioGRID) [PMID 36215168]; TRIP11 (BioGRID) [PMID 34079125]; TRPM4 (BioGRID) [PMID 34079125]; TRPM7 (BioGRID) [PMID 34079125]; TSC1 (BioGRID) [PMID 34079125]; TTC17 (IntAct/BioGRID) [PMID 26496610]; TTC3 (IntAct/BioGRID) [PMID 26496610]; TULP3 (BioGRID) [PMID 34079125]; UBA52 (BioGRID) [PMID 34079125]; UBB (BioGRID) [PMID 34079125].
RAB5C interacts with UBC (BioGRID) [PMID 34079125]; UBE2J1 (BioGRID) [PMID 34079125]; UBIAD1 (BioGRID) [PMID 34079125]; UBXN4 (BioGRID) [PMID 34079125]; UNC93B1 (IntAct) [PMID 30833792]; UQCRC2 (BioGRID) [PMID 26344197]; USP30 (BioGRID) [PMID 34079125]; VAMP2 (BioGRID) [PMID 34079125]; VAMP3 (BioGRID) [PMID 34079125, 35271311]; VAMP4 (BioGRID) [PMID 34079125]; VAMP7 (BioGRID) [PMID 34079125]; VAMP8 (BioGRID) [PMID 34079125]; VANGL1 (BioGRID) [PMID 34079125]; VANGL2 (BioGRID) [PMID 34079125]; VAPA (BioGRID) [PMID 26344197, 34079125]; VAPB (BioGRID) [PMID 34079125]; VCAM1 (IntAct/BioGRID) [PMID 19738201, 22623428]; VCP (BioGRID) [PMID 35562734]; VDAC1 (IntAct/BioGRID) [PMID 26496610]; VDAC2 (IntAct/BioGRID) [PMID 26496610]; VDAC3 (BioGRID) [PMID 31536960]; VEZT (BioGRID) [PMID 34079125]; VHL (IntAct) [PMID 17353931]; VKORC1L1 (BioGRID) [PMID 34079125]; VMP1 (BioGRID) [PMID 34079125].
RAB5C interacts with VPS13A (BioGRID) [PMID 34079125]; VPS13C (BioGRID) [PMID 34079125]; VPS45 (BioGRID) [PMID 34079125]; VPS8 (IntAct/BioGRID) [PMID 25266290, 34079125]; VRK2 (BioGRID) [PMID 34079125]; VTI1A (BioGRID) [PMID 34079125]; VTI1B (BioGRID) [PMID 34079125]; WDFY3 (IntAct/BioGRID) [PMID 26496610]; WDR11 (BioGRID) [PMID 34079125]; WDR41 (BioGRID) [PMID 34079125]; WDR5 (BioGRID) [PMID 33022573]; WDR6 (BioGRID) [PMID 34079125]; WDR7 (BioGRID) [PMID 34079125]; WLS (BioGRID) [PMID 34079125]; WWOX (BioGRID) [PMID 34079125]; XPR1 (IntAct/BioGRID) [PMID 26496610]; YES1 (BioGRID) [PMID 34079125]; YIF1A (BioGRID) [PMID 34079125]; YIPF3 (BioGRID) [PMID 34079125]; YIPF5 (IntAct/BioGRID) [PMID 26496610]; YKT6 (BioGRID) [PMID 34079125]; ZC3HAV1 (BioGRID) [PMID 34079125]; ZCRB1 (IntAct/BioGRID) [PMID 26496610]; ZFPL1 (BioGRID) [PMID 34079125]; ZFYVE16 (BioGRID) [PMID 34079125].
RAB5C interacts with ZFYVE9 (BioGRID) [PMID 34079125]; ZMPSTE24 (BioGRID) [PMID 22939629]; ZRANB1 (BioGRID) [PMID 35944360].